# MEP1B

Organism: Homo sapiens
Source: Harmonizome dataset Pathway Commons Protein-Protein Interactions
Set type: interacting protein
Association: protein-protein associations from low-throughput or high-throughput protein-protein interaction data
Measurement: association by data aggregation

meprin A, beta. Meprins are multidomain zinc metalloproteases that are highly expressed in mammalian kidney and intestinal brush border membranes, and in leukocytes and certain cancer cells. They are involved in the hydrolysis of a variety of peptide and protein substrates, and have been implicated in cancer and intestinal inflammation. Mature meprins are oligomers of evolutionarily related, but separately encoded alpha and/or beta subunits. Homooligomers of alpha subunit are secreted, whereas, oligomers containing the beta subunit are plasma membrane-bound. This gene encodes the beta subunit. Targeted disruption of this gene in mice affects embryonic viability, renal gene expression profiles, and distribution of the membrane-associated alpha subunit in kidney and intestine. [provided by RefSeq, Oct 2011] (NCBI Entrez Gene Database, 4225)

Genes (62):
- MTIF2 (mitochondrial translational initiation factor 2)
- ITK (IL2 inducible T cell kinase)
- ITPR3 (inositol 1,4,5-trisphosphate receptor type 3)
- PRKACA (protein kinase cAMP-activated catalytic subunit alpha)
- IRS4 (insulin receptor substrate 4)
- MYLK (myosin light chain kinase)
- ALK (ALK receptor tyrosine kinase)
- NPY (neuropeptide Y)
- CDH1 (cadherin 1)
- EPHA1 (EPH receptor A1)
- JAK2 (Janus kinase 2)
- OS9 (OS9 endoplasmic reticulum lectin)
- SH3GL3 (SH3 domain containing GRB2 like 3, endophilin A3)
- MAP3K5 (mitogen-activated protein kinase kinase kinase 5)
- MMP9 (matrix metallopeptidase 9)
- PLCB2 (phospholipase C beta 2)
- PRKCD (protein kinase C delta)
- FN1 (fibronectin 1)
- KRT18 (keratin 18)
- JAK3 (Janus kinase 3)
- CTNNA1 (catenin alpha 1)
- PTPRK (protein tyrosine phosphatase receptor type K)
- SCT (secretin)
- MAP2K4 (mitogen-activated protein kinase kinase 4)
- GCG (glucagon)
- SOCS1 (suppressor of cytokine signaling 1)
- STAT3 (signal transducer and activator of transcription 3)
- MAP3K1 (mitogen-activated protein kinase kinase kinase 1)
- INSL6 (insulin like 6)
- CDK13 (cyclin dependent kinase 13)
- SOCS5 (suppressor of cytokine signaling 5)
- SMC6 (structural maintenance of chromosomes 6)
- CTNND1 (catenin delta 1)
- JUP (junction plakoglobin)
- KRT74 (keratin 74)
- IRF7 (interferon regulatory factor 7)
- EPHB3 (EPH receptor B3)
- GRP (gastrin releasing peptide)
- RAB35 (RAB35, member RAS oncogene family)
- GAK (cyclin G associated kinase)
- ARHGAP9 (Rho GTPase activating protein 9)
- FN3K (fructosamine 3 kinase)
- PDX1 (pancreatic and duodenal homeobox 1)
- MEP1A (meprin A subunit alpha)
- PYY (peptide YY)
- EIF4B (eukaryotic translation initiation factor 4B)
- PPP2R5E (protein phosphatase 2 regulatory subunit B'epsilon)
- CCK (cholecystokinin)
- MARK1 (microtubule affinity regulating kinase 1)
- DGKZ (diacylglycerol kinase zeta)
- RAD17 (RAD17 checkpoint clamp loader component)
- UBASH3A (ubiquitin associated and SH3 domain containing A)
- PLCG1 (phospholipase C gamma 1)
- MAPK8IP3 (mitogen-activated protein kinase 8 interacting protein 3)
- GAST (gastrin)
- CTNNB1 (catenin beta 1)
- NPM1 (nucleophosmin 1)
- LMNB1 (lamin B1)
- PIK3R2 (phosphoinositide-3-kinase regulatory subunit 2)
- MAP2K7 (mitogen-activated protein kinase kinase 7)
- PDLIM5 (PDZ and LIM domain 5)
- CENPF (centromere protein F)

Link: http://www.ncbi.nlm.nih.gov/gene/4225
